GBX2 (Homo sapiens): relations recorded in MSigDB transcription factor motif sets

GBX2 has its expression controlled by ALX1; CUX1; DBP; EGR1; EGR2; EGR3; FOXA1; GATA1; GATA6; HLF; HOXA9; LEF1; MAZ; MEF2A; MEIS1; POU1F1; POU3F2; PPARA; PRRX2; SP1; STAT5A; TEF; TRAF4; VSX1.